Disease: scleral disease
Species: Mus musculus
Database: Alliance of Genome Resources disease annotations
Description: An eye disease that affects the sclera, which is the white fibrous outer layer of the eyeball.
Identifier: DOID:11343
Synonyms: sclera disease; sclera diseases; scleral diseases
Parent terms: is a eye disease
Child terms with annotated genes: brittle cornea syndrome 2 (1); scleritis (1)
Evidence codes: IEA electronic annotation

Associated genes (1):
- Exosc1 (exosome component 1): implicated via orthology, IEA based on CSL4 (Sce)

Further genes annotated to more specific terms (2):
- Prdm5 (PR domain containing 5)
- Tnf (tumor necrosis factor)
